Organism: Candida parapsilosis CDC317
Source: Gene Ontology annotations
Aspect: molecular function
Evidence codes: IEA electronic annotation

Genes annotated directly (1):
- NTG1 (bifunctional N-glycosylase/AP lyase): enables, IEA

GO term: oxidized purine nucleobase lesion DNA N-glycosylase activity
Catalysis of the removal of oxidized purine bases by cleaving the N-C1' glycosidic bond between the oxidized purine and the deoxyribose sugar. The reaction involves the formation of a covalent enzyme-substrate intermediate. Release of the enzyme and free base by a beta-elimination or a beta, gamma-elimination mechanism results in the cleavage of the DNA backbone 3' of the apurinic (AP) site.
Identifier: GO:0008534
Synonyms: oxidized purine base lesion DNA N-glycosylase activity
Parent terms: is a oxidized base lesion DNA N-glycosylase activity
Child terms with annotated genes: 8-oxo-7,8-dihydroguanine DNA N-glycosylase activity (1)
